Organism: Mus musculus
Source: miEAA, GO Annotations indirect mature

microRNAs (64):
- mmu-miR-7b-5p
- mmu-miR-876-5p
- mmu-miR-149-5p
- mmu-miR-19b-3p
- mmu-miR-495-3p
- mmu-miR-3572-3p
- mmu-miR-466i-3p
- mmu-let-7b-5p
- mmu-miR-9-5p
- mmu-miR-425-5p
- mmu-miR-185-5p
- mmu-miR-291a-3p
- mmu-miR-301b-3p
- mmu-miR-466o-3p
- mmu-miR-199a-3p
- mmu-miR-20b-5p
- mmu-miR-302a-3p
- mmu-miR-105
- mmu-miR-106a-5p
- mmu-miR-741-3p
- mmu-miR-3110-5p
- mmu-miR-129-5p
- mmu-miR-692
- mmu-miR-295-3p
- mmu-miR-669f-3p
- mmu-miR-882
- mmu-miR-26a-5p
- mmu-miR-467f
- mmu-miR-329-3p
- mmu-miR-181a-5p
- mmu-miR-743a-3p
- mmu-miR-5127
- mmu-miR-302b-3p
- mmu-miR-1192
- mmu-miR-17-5p
- mmu-miR-302d-3p
- mmu-miR-20a-5p
- mmu-miR-758-3p
- mmu-miR-466f-3p
- mmu-miR-362-5p
- mmu-miR-150-5p
- mmu-miR-5101
- mmu-miR-205-5p
- mmu-miR-30e-5p
- mmu-miR-34b-5p
- mmu-miR-106b-5p
- mmu-miR-324-3p
- mmu-miR-3473a
- mmu-miR-223-3p
- mmu-miR-743b-3p
- mmu-miR-136-5p
- mmu-miR-5125
- mmu-miR-669b-5p
- mmu-miR-297a-5p
- mmu-miR-24-3p
- mmu-miR-294-3p
- mmu-miR-327
- mmu-miR-93-5p
- mmu-miR-466m-3p
- mmu-miR-27b-3p
- mmu-miR-362-3p
- mmu-miR-34a-5p
- mmu-miR-1897-5p
- mmu-miR-340-5p

microRNA set: regulation of synaptic transmission, glutamatergic (GO:0051966)
